Gene set: PMC10067040-CAM4-12-6488-s001.docx-0-EPHA3 1 EPHA3
Species: Homo sapiens
Database: Enrichr library Rummagene kinases
Study: PMC10067040
Set type: gene sets mined from supplementary tables of open-access papers
Resource: https://rummagene.com/

Genes (74):
ERCC5 HSD3B1 HOXA3 FGFR1 HOXD11 FANCG HSP90AA1 FGFR2 HOXA13 HSPD1 CILK1 HOXA11 FH ESR1 FGF3 HOXC13 IFITM3 EXT2 ERCC3 FANCM FANCE HMCN1 ERBB3 HSPH1 AMER1
FGFR3 EPHB6 FANCF H2BC11 FGF19 ERCC4 FANCC HSD3B2 H3C14 FAT2 FAS FGFR4 FBXW7 EZH2 HNF1B FAT1 HSPA8 H3C13 ERRFI1 ID3 EXT1 H2AC4 FANCL H3C15 ERG
H3C2 HOXD13 FANCD2 EPHA5 HLF HSP90AB3P IFITM2 ERBB4 ERCC1 FLCN H2AC8 HSP90AA4P IGF1 EPHB1 HNRNPDL ERBB2 H2BC5 ABRAXAS1 H2BC13 FGF4 ICOSLG FANCA HOXA9 HSP90AB1
